RQC complex
Mus musculus, Gene Ontology annotations

A multiprotein complex that forms a stable complex with large ribosomal subunits (60S in eukaryotes and 50S in prokaryotes) containing stalled polypeptides and triggers their degradation (ribosomal quality control). In budding yeast, this complex includes Cdc48p, Rkr1p, Tae2p, Rqc1p, Npl4p and Ufd1p proteins.

Identifier: GO:1990112
Synonyms: ribosome quality control complex; ribosome-bound quality control complex
Parent terms: is a protein-containing complex
Aspect: cellular component
Evidence codes: IBA biological aspect of ancestor; IEA electronic annotation; ISO sequence orthology; ISS sequence or structural similarity

Genes annotated directly (3):
- Ltn1 (listerin E3 ubiquitin protein ligase 1): part of, IEA; ISS; IBA; ISO
- Nemf (nuclear export mediator factor): part of, ISS; IBA; IEA; ISO
- Tcf25 (transcription factor 25 (basic helix-loop-helix)): part of, ISS; IBA; IEA; ISO
